# L-dopa decarboxylase activator activity

Organism: Macaca mulatta
Source: Gene Ontology annotations
Aspect: molecular function
Evidence codes: IEA electronic annotation

Interacts with and increases L-dopa decarboxylase activity.

Genes annotated directly (1):
- PARK7 (Parkinsonism associated deglycase): enables, IEA

Identifier: GO:0036478
Synonyms: DDC activator activity
Parent terms: is a enzyme activator activity
